Organism: Arabidopsis thaliana
Source: Plant Cistrome DAP-seq (O'Malley et al. 2016)
Assay: DAP-seq on native, methylated leaf genomic DNA
Peaks: 173
Target rule: peak summit from 1,000 bp upstream to 200 bp downstream of the gene start

Genes with a peak near their start (40):
A/N-InvB AT1G04150 AT1G11125 AT1G26930 AT1G27050 AT1G43624 AT1G50630 AT1G62290 AT1G66290 AT1G71110 AT2G01020 AT2G01021 AT2G01023 AT2G07687 AT2G08986 AT3G41762 AT3G41979 AT3G42148 AT3G42150 AT3G57810 AT4G26555 AT4G34975 AT5G10340 AT5G33421 AT5G37570
AT5G56240 AT5G56369 AT5G62570 BPEp CRN CSY3 CYP71A22 FAD2 FAR6 HY5 NEF1 OFP1 PLT2 TCP11 WRKY47

Regulon: TCP1 binding targets
Family: TCP
Product: TCP family transcription factor
GEO sample: GSM1925651
